Curated Gene Ontology annotations of one organism
Evidence codes: IDA direct assay; IGC genomic context; IMP mutant phenotype; IPI physical interaction

cytochrome complex (cellular component, GO:0070069)
- soxA (L-cysteine S-thiosulfotransferase subunit SoxA): part of, IGC PMID:11567011

periplasmic space (cellular component, GO:0042597)
- soxA: located in, IDA PMID:11567011

sulfide oxidation (biological process, GO:0019418)
- soxA: involved in, IMP PMID:11567011

sulfur oxidation (biological process, GO:0019417)
- soxA: involved in, IMP PMID:11567011

electron transfer activity (molecular function, GO:0009055)
- soxA: enables, IDA PMID:11523998; enables, IDA PMID:12411478; enables, IDA PMID:23060437

heme binding (molecular function, GO:0020037)
- soxA: enables, IDA PMID:11567011; enables, IDA PMID:11523998; enables, IDA PMID:12411478

oxidoreductase activity (molecular function, GO:0016491)
- soxA: enables, IDA PMID:11523998

oxidoreductase activity, acting on a sulfur group of donors, cytochrome as acceptor (molecular function, GO:0016669)
- soxA: enables, IDA PMID:12411478; enables, IDA PMID:23060437; enables, IMP PMID:11567011

protein binding (molecular function, GO:0005515)
- soxA: enables, IPI with UniProtKB:Q939U4 PMID:12411478
- soxX (Cytochrome c): enables, IPI with UniProtKB:Q939U1 PMID:11567011; enables, IPI with UniProtKB:Q939U1 PMID:11523998; enables, IPI with UniProtKB:Q939U1 PMID:12411478

protein heterodimerization activity (molecular function, GO:0046982)
- soxA: enables, IPI with UniProtKB:Q939U4 PMID:11567011; enables, IPI with UniProtKB:Q939U4 PMID:11523998; enables, IPI with UniProtKB:Q939U4 PMID:23060437

sulfurtransferase activity (molecular function, GO:0016783)
- soxA: enables, IDA PMID:23060437

thiosulfate-cyanide sulfurtransferase activity (molecular function, GO:0004792)
- soxA: enables, IDA PMID:23060437; enables, IDA PMID:12411478

Organism: Rhodovulum sulfidophilum
